# poly(ADP-ribose) glycohydrolase activity

Organism: Mus musculus
Source: Gene Ontology annotations
Aspect: molecular function
Evidence codes: IBA biological aspect of ancestor; IDA direct assay; IEA electronic annotation; IMP mutant phenotype; ISO sequence orthology; ISS sequence or structural similarity

Catalysis of the hydrolysis of poly(ADP-ribose) at glycosidic (1''-2') linkage of ribose-ribose bond to produce free ADP-ribose.

Genes annotated directly (2):
- Adprs (ADP-ribosylserine hydrolase): enables, IDA PMID:24191052; IDA PMID:30830864; IEA; IBA; 1 more
- Parg (poly (ADP-ribose) glycohydrolase): enables, IMP PMID:15282315; IEA; ISS; IBA; 1 more

Identifier: GO:0004649
Parent terms: is a hydrolase activity, hydrolyzing O-glycosyl compounds
